Organism: Homo sapiens
Source: Enrichr library Rare Diseases AutoRIF Gene Lists
Set type: genes associated with a disease
Resource: https://amp.pharm.mssm.edu/geneshot/

Genes (102):
- ABO (ABO, alpha 1-3-N-acetylgalactosaminyltransferase and alpha 1-3-galactosyltransferase)
- ACVR1 (activin A receptor type 1)
- ACVRL1 (activin A receptor like type 1)
- ADAM17 (ADAM metallopeptidase domain 17)
- AGA (aspartylglucosaminidase)
- ALK (ALK receptor tyrosine kinase)
- AMT (aminomethyltransferase)
- ANG (angiogenin)
- APC (APC regulator of Wnt signaling pathway)
- APP (amyloid beta precursor protein)
- ATM (ATM serine/threonine kinase)
- AVP (arginine vasopressin)
- BAD (BCL2 associated agonist of cell death)
- BCR (BCR activator of RhoGEF and GTPase)
- BMP10 (bone morphogenetic protein 10)
- BMP7 (bone morphogenetic protein 7)
- BMPR1A (bone morphogenetic protein receptor type 1A)
- BMPR2 (bone morphogenetic protein receptor type 2)
- BOLL (boule RNA binding protein)
- CA2 (carbonic anhydrase 2)
- CCL2 (C-C motif chemokine ligand 2)
- CCN2 (cellular communication network factor 2)
- CD34 (CD34 molecule)
- CD4 (CD4 molecule)
- CIC (capicua transcriptional repressor)
- COIL (coilin)
- COL5A1 (collagen type V alpha 1 chain)
- CXCL12 (C-X-C motif chemokine ligand 12)
- CXCR4 (C-X-C motif chemokine receptor 4)
- CYP19A1 (cytochrome P450 family 19 subfamily A member 1)
- DLL4 (delta like canonical Notch ligand 4)
- DPP4 (dipeptidyl peptidase 4)
- EFNB2 (ephrin B2)
- EPHB4 (EPH receptor B4)
- ERAS (ES cell expressed Ras)
- FBN1 (fibrillin 1)
- FGF2 (fibroblast growth factor 2)
- FYN (FYN proto-oncogene, Src family tyrosine kinase)
- GDF2 (growth differentiation factor 2)
- GLA (galactosidase alpha)
- HAL (histidine ammonia-lyase)
- HP (haptoglobin)
- HTT (huntingtin)
- ID1 (inhibitor of DNA binding 1)
- IDE (insulin degrading enzyme)
- JAG1 (jagged canonical Notch ligand 1)
- KCNK3 (potassium two pore domain channel subfamily K member 3)
- KIT (KIT proto-oncogene, receptor tyrosine kinase)
- KRIT1 (KRIT1 ankyrin repeat containing)
- MAG (myelin associated glycoprotein)
- MAL (mal, T cell differentiation protein (MAL blood group))
- MARCO (macrophage receptor with collagenous structure)
- MARS1 (methionyl-tRNA synthetase 1)
- MGP (matrix Gla protein)
- MIP (major intrinsic protein of lens fiber)
- MSN (moesin)
- MVD (mevalonate diphosphate decarboxylase)
- MVP (major vault protein)
- NMI (N-myc and STAT interactor)
- NMS (neuromedin S)
- NOS3 (nitric oxide synthase 3)
- NOTO (notochord homeobox)
- NSF (N-ethylmaleimide sensitive factor, vesicle fusing ATPase)
- PAH (phenylalanine hydroxylase)
- PDGFB (platelet derived growth factor subunit B)
- PDGFRB (platelet derived growth factor receptor beta)
- PGR (progesterone receptor)
- PKD2 (polycystin 2, transient receptor potential cation channel)
- POLE (DNA polymerase epsilon, catalytic subunit)
- POR (cytochrome p450 oxidoreductase)
- PRKN (parkin RBR E3 ubiquitin protein ligase)
- PTEN (phosphatase and tensin homolog)
- PTGS2 (prostaglandin-endoperoxide synthase 2)
- PTPN14 (protein tyrosine phosphatase non-receptor type 14)
- PVR (PVR cell adhesion molecule)
- RASA1 (RAS p21 protein activator 1)
- RHO (rhodopsin)
- RPE (ribulose-5-phosphate-3-epimerase)
- SACS (sacsin molecular chaperone)
- SCD (stearoyl-CoA desaturase)
- SMAD1 (SMAD family member 1)
- SMAD2 (SMAD family member 2)
- SMAD3 (SMAD family member 3)
- SMAD4 (SMAD family member 4)
- SMAD5 (SMAD family member 5)
- SMAD6 (SMAD family member 6)
- SMAD7 (SMAD family member 7)
- SP1 (Sp1 transcription factor)
- STS (steroid sulfatase)
- TGFB1 (transforming growth factor beta 1)
- TGFB2 (transforming growth factor beta 2)
- TGFB3 (transforming growth factor beta 3)
- TGFBR1 (transforming growth factor beta receptor 1)
- TGFBR2 (transforming growth factor beta receptor 2)
- TGFBR3 (transforming growth factor beta receptor 3)
- THBS1 (thrombospondin 1)
- TMEM100 (transmembrane protein 100)
- TNF (tumor necrosis factor)
- TNN (tenascin N)
- VEGFA (vascular endothelial growth factor A)
- VWF (von Willebrand factor)
- ZYX (zyxin)

Gene set: Hereditary hemorrhagic telangiectasia
